Metabolism of porphyrins
Homo sapiens, Harmonizome dataset Reactome Pathways 2014

Link: http://www.reactome.org/PathwayBrowser/#/R-HSA-189445
Set type: pathway

Genes (17):
- ALAS2 (5'-aminolevulinate synthase 2)
- UGT1A4 (UDP glucuronosyltransferase family 1 member A4)
- BLVRB (biliverdin reductase B)
- HMBS (hydroxymethylbilane synthase)
- ALAS1 (5'-aminolevulinate synthase 1)
- COX10 (cytochrome c oxidase assembly factor heme A:farnesyltransferase COX10)
- CPOX (coproporphyrinogen oxidase)
- ALAD (aminolevulinate dehydratase)
- HMOX2 (heme oxygenase 2)
- COX15 (cytochrome c oxidase assembly factor COX15)
- HMOX1 (heme oxygenase 1)
- UGT1A1 (UDP glucuronosyltransferase family 1 member A1)
- BLVRA (biliverdin reductase A)
- FECH (ferrochelatase)
- UROD (uroporphyrinogen decarboxylase)
- PPOX (protoporphyrinogen oxidase)
- UROS (uroporphyrinogen III synthase)
